Set: bcl2l11
Species: Homo sapiens
Database: Harmonizome dataset GeneRIF Biological Term Annotations
Description: BCL2-like 11 (apoptosis facilitator). The protein encoded by this gene belongs to the BCL-2 protein family. BCL-2 family members form hetero- or homodimers and act as anti- or pro-apoptotic regulators that are involved in a wide variety of cellular activities. The protein encoded by this gene contains a Bcl-2 homology domain 3 (BH3). It has been shown to interact with other members of the BCL-2 protein family and to act as an apoptotic activator. The expression of this gene can be induced by nerve growth factor (NGF), as well as by the forkhead transcription factor FKHR-L1, which suggests a role of this gene in neuronal and lymphocyte apoptosis. Transgenic studies of the mouse counterpart suggested that this gene functions as an essential initiator of apoptosis in thymocyte-negative selection. Several alternatively spliced transcript variants of this gene have been identified. [provided by RefSeq, Jun 2013] (NCBI Entrez Gene Database, 10018)
Set type: biological term
Association: gene-biological term associations from literature-supported statements describing functions of genes
Measurement: association by literature curation

Genes (9):
- BAG5 (BAG cochaperone 5)
- BCL2L11 (BCL2 like 11)
- BCLAF1 (BCL2 associated transcription factor 1)
- CASP9 (caspase 9)
- CDKN1A (cyclin dependent kinase inhibitor 1A)
- CDKN2A (cyclin dependent kinase inhibitor 2A)
- EGFR (epidermal growth factor receptor)
- MIR92A1 (microRNA 92a-1)
- PRRC2A (proline rich coiled-coil 2A)
